GO0021533 cell differentiation in hindbrain
Homo sapiens, miEAA, miRWalk GO mature

microRNAs (3):
hsa-miR-148b-3p, hsa-miR-26b-5p, hsa-miR-335-5p
